# Endometrial stromal sarcoma

Organism: Homo sapiens
Source: Enrichr library Rare Diseases GeneRIF ARCHS4 Predictions
Set type: genes associated with a disease
Resource: https://www.ncbi.nlm.nih.gov/gene/about-generif

Genes (200):
AP2B1, EIF3B, CCAR2, CARM1, TEAD2, RCC2, CNOT3, LDB1, LMNB1, GLYR1, TAOK2, PRKDC, EEF2, GTF3C1, CNOT1, TCF3, CLTC, RAD23B, SENP3, HYOU1, DAZAP1, PRRC2A, HMGXB3, DDX42, SSRP1,
ANKRD52, SRCAP, NFE2L1, SERBP1, MYH9, GNB1, INCENP, KIFC1, INPPL1, ZC3H7B, HNRNPUL1, SH3PXD2B, CMTR1, CALR, HDLBP, UBTF, ABL1, CAPRIN1, ATN1, ACTN4, NCAPG2, ERF, LMNB2, SEPTIN9, LARP1,
HCFC1, DAG1, CDC42BPB, SLC1A5, HNRNPU, LONP1, TBC1D16, RANGAP1, SMG5, POM121, PRPF8, NOP9, ETF1, CHERP, EIF4B, SUPT6H, KIRREL1, GCN1, DVL3, MOGS, SZRD1, SELENON, DHX37, SLC39A7, PHRF1,
UBP1, MTOR, MLEC, GATAD2A, HIRA, GANAB, EIF3C, TPM4, INTS1, TRIM28, CNOT12, EIF4H, DHX9, BAG6, FLNA, PES1, SRRM2, UBR4, KPNB1, SCAF1, DDB1, ATXN7L3, SRRT, GALNT2, NCOR2,
PBX2, NUP205, ATXN2L, UBAP2L, PIP5K1A, VCP, XPO1, GPR107, CHD4, PRR12, ZDHHC5, NELFB, STRN4, TRAF7, FKBP10, SERPINH1, PRKCSH, SYDE1, KHSRP, SEC16A, PTK7, NDST1, FUS, LAMB2, KDM3B,
CLUH, ACIN1, SYMPK, SMPD4, PTPA, ARHGAP35, PTPN23, IPO7, NCAPD2, MYBBP1A, MCM3AP, RBM15B, CAD, HNRNPL, NONO, SEC61A1, VARS1, SND1, TRRAP, UBA1, HNRNPA3, XPOT, PRPF19, U2AF2, IPO5,
RAVER1, SLC4A2, PIEZO1, SPINDOC, NOMO1, NUP153, ILF3, AP3D1, PLCG1, FUBP3, PTPN11, PSMD3, BLTP2, PTBP1, SNRNP200, LAMC1, YBX1, SLC7A1, HDGF, NUP188, CKAP5, CTNNA1, NUMA1, LRRC59, FAM168B,
EIF4G1, CPSF7, SMARCD1, FBXL19, UPF1, NACC1, NSD2, SFPQ, HTT, SREBF2, KDM5C, USP5, CLIC4, MCM4, ZBTB12, PRRC2B, MAZ, ABCC1, POLR2A, EIF3A, TAF15, AKT1, HUWE1, MYO1C, PCNX3
